YY1 (YY1 transcription factor)
Homo sapiens, LncTarD

Positively regulated targets (15):
- SNHG5 (small nucleolar RNA host gene 5): Glioblastoma, transcriptional regulation, cell proliferation(+);apoptosis process(-);p38/MAPK signaling pathway(+); PMID 31657621
- ARAP1-AS1 (ARAP1 antisense RNA 1): Colorectal cancer, transcriptional regulation, cell invasion(+);cell migration(+);epithelial to mesenchymal transition(+);WNT/beta-catenin signaling pathway(+); PMID 31173500
- LINC02835 (long independently transcribed non-coding RNA 2835): Hepatocellular carcinoma, transcriptional regulation, cell invasion(+);cell migration(+); PMID 31874857
- LINC00466 (long independently transcribed non-coding RNA 466): Malignant glioma, interact with protein, cell proliferation(+);apoptosis process(-);cell metastasis(+); PMID 33037684
- CASC9 (cancer susceptibility 9): Esophagus squamous cell carcinoma, transcriptional regulation, tumor growth(+); PMID 32699215
- PVT1 (Pvt1 oncogene): Lung cancer, transcriptional regulation, cancer progression(+); PMID 28972861
- LINC00673 (long independently transcribed non-coding RNA 673): Breast cancer, transcriptional regulation, cell proliferation(+);cell cycle(+);apoptosis process(-);cell migration(+);Hippo signaling pathway(+);cell growth(+); PMID 31623640
- LINC00205 (long independently transcribed non-coding RNA 205): Hepatocellular carcinoma, transcriptional regulation, cell proliferation(+); PMID 34730201
- DUXAP8 (double homeobox A pseudogene 8): Triple-negative breast cancer, transcriptional regulation, cell proliferation(+);apoptosis process(-); PMID 33683171
- MIR9-3HG (MIR9-3 host gene): Ovary adenocarcinoma, transcriptional regulation, tumorigenesis(+); PMID 33436409
- PART1 (prostate androgen-regulated transcript 1): Ovarian cancer, transcriptional regulation, apoptosis process(-);cell migration(+);cell invasion(+);cell proliferation(+); PMID 34030482
- HOTAIR (HOX transcript antisense RNA): Recurrent miscarriage, transcriptional regulation, cell invasion(+); PMID 28750739
- LINC01224 (long independently transcribed non-coding RNA 1224): Colorectal cancer, transcriptional regulation, cell proliferation(+);cell migration(+);cell invasion(+); PMID 34535152
- LINC01134 (long independently transcribed non-coding RNA 1134): Hepatocellular carcinoma, transcriptional regulation, cell metastasis(+);cell proliferation(+);cell migration(+);epithelial to mesenchymal transition(+); PMID 32272940
- RBM5-AS1 (RBM5 antisense RNA 1): Oral squamous cell carcinoma, transcriptional regulation, cell proliferation(+);cell invasion(+);cell migration(+); PMID 31869662

Negatively regulated targets (3):
- GAS5 (growth arrest specific 5): Laryngeal squamous cell carcinoma, transcriptional regulation, cancer progression(+); PMID 34497757
- LINC01089 (long independently transcribed non-coding RNA 1089): Lung cancer, transcriptional regulation, cell proliferation(-);cell invasion(-);cell migration(-); PMID 34561789
- SOX2-OT (SOX2 overlapping transcript): Pancreatic ductal adenocarcinoma, transcriptional regulation, cell proliferation(-); PMID 28867247

Targets, other relation (1):
- HCG11 (HLA complex group 11): Osteosarcoma, transcriptional regulation, cancer progression(-); PMID 34518440
